# decreased small intestinal villus size

Organism: Mus musculus
Source: Mouse Genome Informatics, Mammalian Phenotype annotations of single-gene genotypes

reduced size of the tiny hair-like projections that protrude from the inside of the small intestine that contain blood vessels that capture digested nutrients that are absorbed through the intestinal wall; the villi increase the absorptive surface area of the small intestine by approximately 30-fold

Genes whose perturbation gives this phenotype (6):
- Enpp7 (ectonucleotide pyrophosphatase/phosphodiesterase 7): Enpp7<tm1Rudd>/Enpp7<tm1Rudd> PMID:21177474
- E2f4 (E2F transcription factor 4): E2f4<tm1Jrn>/E2f4<tm1Jrn> PMID:10983977
- Myc (Myc proto-oncogene, bHLH transcription factor): Myc<tm1.1Itl>/Myc<tm1.1Itl> PMID:22826434
- Foxl1 (forkhead box L1): Foxl1<tm1Khk>/Foxl1<tm1Khk> PMID:9203584
- Myo1a (myosin IA): Myo1a<tm1Mtys>/Myo1a<tm1Mtys> PMID:15758024
- Igf2bp1 (insulin-like growth factor 2 mRNA binding protein 1): Igf2bp1<Gt(OST33739)Lex>/Igf2bp1<Gt(OST33739)Lex> PMID:15121863

Identifier: MP:0008142
Synonyms: reduced small intestinal villus size
Parent terms: is a abnormal small intestinal villus morphology
